GO term: progesterone 21-hydroxylase activity
Species: Bos taurus
Database: Gene Ontology annotations
Description: Catalysis of the reaction: O2 + progesterone + reduced [NADPH--hemoprotein reductase] = 21-hydroxyprogesterone + H+ + H2O + oxidized [NADPH--hemoprotein reductase].
Identifier: GO:0106309
Parent terms: is a steroid 21-monooxygenase activity
Aspect: molecular function
Evidence codes: EXP inferred from experiment; IDA direct assay; IEA electronic annotation

Genes annotated directly (1):
- CYP21A2 (cytochrome P450 family 21 subfamily A member 2): enables, EXP PMID:22262854; IDA PMID:25855791; IEA
